CTD Gene-Disease Associations
Organism: Homo sapiens
Source: Harmonizome
Disease-gene interactions from manually curated literature

HTOR (5-HYDROXYTRYPTAMINE OXYGENASE REGULATOR)
IH (Hemihyperplasia, Isolated)
CYP4V2 (Bietti Crystalline Dystrophy)
KRT16 (PALMOPLANTAR KERATODERMA, NONEPIDERMOLYTIC, FOCAL)
NTF4 (Glaucoma 1, Open Angle, O)
TRIM32 (Limb-girdle muscular dystrophy type 2H)
TP53, KANSL1 (Chromosome 17 deletion)
COL6A1, COL6A2, COL6A3 (Bethlem myopathy; OMIM mapping confirmed by DO. [SN]. (Human Disease Ontology, DOID_0050663))
DCX, YWHAE, PAFAH1B1, MNT (Classical Lissencephalies and Subcortical Band Heterotopias; disease cluster belonging to disease group unknown (Genetic Association Database))
AMH, AMHR2 (Persistent Mullerian duct syndrome; A pseudohermaphroditism that is characterized by the persistence of Mullerian duct derivatives (i.e. uterus, cervix, fallopian tubes and upper two thirds of vagina) in a phenotypically and karyotypically male. (Human Disease Ontology, DOID_0050791))
PDE11A (Pigmented Nodular Adrenocortical Disease, Primary, 2)
IBD5 (Inflammatory Bowel Disease 5)
GLC3B (Glaucoma 3, primary infantile, B)
SLC5A1 (Glucose-Galactose Malabsorption)
NYS5 (NYSTAGMUS 5, CONGENITAL, X-LINKED)
HNF1A (Hepatic Adenomas, Familial)
PAX6 (Optic Nerve Hypoplasia, Bilateral)
PNPLA6 (Spastic Paraplegia 39, Autosomal Recessive)
GRHL2 (Deafness, Autosomal Dominant 28)
NOD2 (Sarcoidosis, Early-Onset)
PTLAH (Absent patella; Absence of the patella. (Human Phenotype Ontology, HP_0006443))
RAB3GAP2 (Martsolf syndrome)
GTF2H5, ERCC2, ERCC3 (TRICHOTHIODYSTROPHY, PHOTOSENSITIVE;TTDP ICHTHYOSIFORM ERYTHRODERMA WITH HAIR ABNORMALITY AND MENTAL AND GROWTH)
TYR, MITF, OASD (Albinism ocular late onset sensorineural deafness)
SOD2, AGK (Cataract and cardiomyopathy)
RNASEH2B, SAMHD1, IFIH1, TREX1, ADAR (Aicardi-Goutieres syndrome; An autosomal recessive disease that is a genetically heterogeneous encephalopathy characterized in its most severe form by cerebral atrophy, leukodystrophy, intracranial calcifications, chronic cerebrospinal fluid (CSF) lymphocytosis, increased CSF alpha-interferon, and negative serologic investigations for common prenatal infections. (Human Disease Ontology, DOID_0050629))
DA4 (Arthrogryposis, Distal, Type 4)
HCN1, CDKL5, ARX (Epileptic Encephalopathy, Early Infantile, 1)
MITF (MELANOMA, CUTANEOUS MALIGNANT, SUSCEPTIBILITY TO, 8)
KLF1, CDAN1, KIF23, SEC23B (Anemia, Dyserythropoietic, Congenital)
